Organism: Escherichia coli K-12
Source: Gene Ontology annotations
Aspect: cellular component
Evidence codes: IPI physical interaction

Genes annotated directly (1):
- msbA (ATP-binding lipopolysaccharide transport protein): part of, IPI PMID:18024585

GO term: MsbA transporter complex
An ATP-binding cassette (ABC) transporter complex made up of a dimer of MsbA. Facilitates the export across the plasma membrane of, amongst others, lipid A and lipopolysaccharide. In contrast to most ABC transporter complexes, each chain of the homodimer contains both the transmembrane domain (TMD) and the cytoplasmic ATP-binding domain (NBD).
Identifier: GO:1990199
Synonyms: MsbA complex; MsbA dimer
Parent terms: is a ATP-binding cassette (ABC) transporter complex
